lethal polymalformative syndrome, Boissel type
Homo sapiens, GenCC gene-disease validity submissions

Identifier: MONDO:0013050

Genes (1):
- FTO (FTO alpha-ketoglutarate dependent dioxygenase): strong (autosomal recessive, Labcorp Genetics (formerly Invitae)) PMID:251134 PMID:251264; supportive (autosomal recessive, Orphanet) PMID:19559399; moderate (autosomal recessive, G2P) PMID:19559399 PMID:26378117; strong (autosomal recessive, PanelApp Australia) PMID:19234441 PMID:19559399
